# decreased anti-insulin autoantibody level

Organism: Mus musculus
Source: Mouse Genome Informatics, Mammalian Phenotype annotations of single-gene genotypes

reduced level of antibodies to insulin present in the sera

Genes whose perturbation gives this phenotype (3):
- Tlr8 (toll-like receptor 8): Tlr8/Tlr7<tm1Vlcg>/Tlr8/Tlr7<tm1Vlcg> PMID:20811154
- Icos (inducible T cell co-stimulator): Icos<tm1Flv>/Icos<tm1Flv> PMID:18292537
- Tlr7 (toll-like receptor 7): Tlr7<tm1Flv>/Tlr7<tm1Flv> PMID:20811154; Tlr8/Tlr7<tm1Vlcg>/Tlr8/Tlr7<tm1Vlcg> PMID:20811154

Identifier: MP:0002870
Synonyms: reduced anti-insulin autoantibody level
Parent terms: is a decreased autoantibody level
